PMC4816531-pntd.0004570.s003.xls-LCD Vs C DOWN-Unnamed 2
Homo sapiens, Enrichr library Rummagene signatures

Study: PMC4816531
Set type: gene sets mined from supplementary tables of open-access papers
Resource: https://rummagene.com/

Labelled down (60):
IRF8, EREG, IL1B, GM2A, DNPH1, IL12B, STARD10, PTGS2, ARHGAP31, MGLL, BIRC3, NRP2, SOD2, GBP3, IL2RA, CCL20, GBP2, TNF, TBC1D9, IL6ST, RASGEF1B, KMO, IL1A, SPCS2, RELB,
MAFG, CCL3L1, NFKB2, RUNX2, HIVEP1, CD82, GBP1, IL6, NFKBIZ, RNF144B, CD200, ZNF267, TMEM176A, MREG, CCL3, INHBA, TRIP10, MARCKS, EPB41L2, NFKBIA, TASL, NAMPT, C2, PELI1, KLF11,
PAG1, CCL3L3, FEZ1, CCL18, NCCRP1, ALCAM, STX11, STAT1, TNFAIP6, BMAL2
